GO term: oxidoreductase activity, acting on the CH-NH2 group of donors, oxygen as acceptor
Species: Mus musculus
Database: Gene Ontology annotations
Description: Catalysis of an oxidation-reduction (redox) reaction in which a CH-NH2 group acts as a hydrogen or electron donor and reduces an oxygen molecule.
Identifier: GO:0016641
Parent terms: is a oxidoreductase activity, acting on the CH-NH2 group of donors
Child terms with annotated genes: protein-lysine 6-oxidase activity (5); pyridoxamine phosphate oxidase activity (1); diamine oxidase activity (4); monoamine oxidase activity (14)
Aspect: molecular function
Evidence codes: IDA direct assay; IEA electronic annotation

Genes annotated directly (1):
- Loxl1 (lysyl oxidase-like 1): enables, IDA PMID:15482472; IEA

Genes annotated directly: enables, IEA (4):
- Lox (lysyl oxidase)
- Loxl2 (lysyl oxidase-like 2)
- Loxl3 (lysyl oxidase-like 3)
- Loxl4 (lysyl oxidase-like 4)

Further genes annotated to more specific terms (15):
- Maoa (monoamine oxidase A)
- Aoc2 (amine oxidase copper containing 2)
- Ddo (D-aspartate oxidase)
- Il4i1 (interleukin 4 induced 1)
- Pnpo (pyridoxine 5'-phosphate oxidase)
- Vcam1 (vascular cell adhesion molecule 1)
- Dao (D-amino acid oxidase)
- Maob (monoamine oxidase B)
- Lao1 (L-amino acid oxidase 1)
- Aoc1l3 (amine oxidase copper containing 1-like 3)
- Aoc3 (amine oxidase, copper containing 3)
- 4930438A08Rik (RIKEN cDNA 4930438A08 gene)
- Aoc1 (amine oxidase, copper-containing 1)
- Aoc1l1 (amine oxidase copper containing 1-like 1)
- Aoc1l2 (amine oxidase copper containing 1-like 2)
